# X-linked severe combined immunodeficiency

Organism: Homo sapiens
Source: Enrichr library Rare Diseases AutoRIF ARCHS4 Predictions
Set type: genes associated with a disease
Resource: https://amp.pharm.mssm.edu/geneshot/

Genes (200):
ADAM8, ADCY7, ADGRE2, ADGRE5, AKNA, ALOX5, AOAH, AP5B1, APBB1IP, APOBR, APOL6, ARAP1, ARHGAP25, ARHGAP27, ARHGAP30, ARHGAP4, ARHGAP45, ARHGAP9, ARHGEF1, ARID5A, ARRB2, BCL3, BTN3A1, BTN3A3, CASP4,
CCDC88B, CCR1, CD37, CD4, CD48, CD53, CDC42SE1, CORO1A, CSF2RB, CSK, CTSS, CYTH1, CYTH4, DEF6, DENND1C, DHX58, DOCK2, DOCK8, DOK3, DPEP2, EFHD2, EHBP1L1, EHD1, ELF4, ETS1,
EVI2B, FERMT3, FGD3, FGR, FMNL1, FNBP1, GBP2, GMIP, GNAI2, GPSM3, GRK2, GRK6, HCK, HCLS1, HELZ2, HLA-A, HLA-B, HLA-C, HLA-DRB1, HLA-E, ICAM3, IKZF1, IL10RA, IL16, IL17RA,
IL4R, IL6R, INPP5D, IRF1, IRF5, IRF7, IRF9, ITGAL, ITGAX, JAK3, KLF13, LAPTM5, LCP1, LCP2, LGALS9, LILRB1, LILRB2, LILRB3, LITAF, LRCH4, LSP1, LYN, MAN2B1, MGAT1, MOB3A,
MPEG1, MX2, MYD88, MYO1F, MYO1G, MYO9B, NADK, NBEAL2, NCF1, NCF1B, NCF1C, NCF2, NCF4, NCKAP1L, NFKB1, NFKB2, NINJ1, NLRC5, NOD2, OAS2, OGFR, OSCAR, PARP10, PARP12, PARP14,
PARVG, PIK3AP1, PIK3CD, PIK3R5, PILRA, PLCB2, PLEKHO2, PPM1M, PPP1R18, PRKCD, PSD4, PSTPIP1, PTAFR, PTK2B, PTPN6, PTPRC, RAC2, RAPGEF1, RASAL3, RASGRP2, RASSF5, RELB, RELT, RHOG, RIN3,
RNF19B, RPS6KA1, RUNX3, SASH3, SBNO2, SELPLG, SH3BP1, SHKBP1, SIGLEC9, SIPA1, SLC15A3, SMAP2, SP110, SPI1, SQOR, STAT5A, STAT6, STK10, STK4, STX11, STXBP2, SUN2, TAGAP, TAP1, TCIRG1,
TEP1, TFEB, TGFB1, THEMIS2, TLR2, TLR8, TMC6, TMC8, TNFAIP2, TNFAIP8, TNFRSF14, TNFRSF1B, TNIP1, TRAF1, TRIM22, TRIM25, TYK2, TYMP, UNC13D, UNC93B1, VASP, VAV1, VSIR, WAS, WIPF1
